# Gadl1

Organism: Mus musculus
Source: miEAA, miRTarBase mature

microRNAs (6):
- mmu-miR-185-5p
- mmu-miR-1894-5p
- mmu-miR-1943-5p
- mmu-miR-3473a
- mmu-miR-741-3p
- mmu-miR-882
